HEYL (hes related family bHLH transcription factor with YRPW motif like)
Homo sapiens, ChEA3 tissue library, all tissues

Content: genes co-expressed with the factor in samples of this tissue

Co-expressed genes (300):
CCDC3, FOXS1, PLXDC1, PDGFRB, ITGA1, RAPSN, HTRA3, HIGD1B, MYOG, CDH15, BGN, NOTCH3, EDNRA, ACTC1, C11orf96, CHRNA1, PRELP, ITGA7, ARHGEF17, OLFML2A, FOXF2, HSPB2-C11orf52, SPARC, KANK2, CALD1,
HSPB3, DNAJB4, GUCY1A2, LRRC32, STARD13, MOCS1, NID1, CSPG4, NGFR, KCNJ8, RASL12, TGFB3, RGS5, IGFBP7, TNS1, FMOD, TNS2, SCN5A, LAMA2, SEMA5A, SPATS2L, CASQ2, OR51E1, MYOD1, TSPAN9,
ASB5, SYNPO2, CHRNG, TPM2, CAV3, HEY2, MYMK, FOXL1, PALLD, ADAMTS18, UACA, CHST2, KCNE4, MYBPH, EPS8, TRPC6, JPH2, OLFML2B, ANKRD1, MSTN, BMP1, MCAM, TNNI1, EIF4A2P4, DACT1,
TRIM55, COL15A1, MYF5, DES, MYO18B, CLIC4, HSPB2, MYH3, SETD7, LRRC17, JCAD, UNC5B, COL4A1, ADAMTS2, SGCA, PHLDB1, DENND2B, ADGRA2, MRAS, KLF9, C1QTNF5, DOCK6, RP1-302G2.5, ALPK3, CHRND,
ZNF469, LAMB2, VSTM4, TAGLN, CLPS, PALM2AKAP2, RP11-331F4.4, NEXN, LAMA4, LIMS2, EFEMP2, PLEKHA4, ACTA2, HRC, RBPJL, CRIP2, DOK7, ADAMTS12, ITPRIPL2, SYCN, PDLIM3, POSTN, CDH11, TUBB6, COL9A1,
AEBP1, MYL9, VAMP5, SNAI2, APOLD1, PDZD2, LTBP4, ANTXR1, CYTH3, CCDC102B, SYNPO, RBM24, PLAC9, MUSK, PARVA, MYL11, COL4A2, HNRNPDP1, STYXL2, EPAS1, ITGA11, CTRL, MUSTN1, TNNT2, SRPX2,
COL14A1, TNNC1, TMEM204, AQP12B, GPC1, ADGRF5, LTBP2, REG1CP, NCKAP5L, SMTN, NFIC, MYOZ2, MPRIP, FZD10, FRZB, MYO1B, NR2F2, CFL2, NTN4, SRL, LAMC1, ITIH5, MAMDC2, ELN, TRAK2,
FN1, CDH13, XIRP1, PLA2G1B, HTRA1, MT-ATP8, ATOH8, SLC41A1, FSTL1, SEPTIN11, SLC12A7, COL5A1, SYNPO2L, NID2, ZNF106, KLK1, KLHL41, COXFA4L2, RBMS3, AQP1, TEAD2, CELA3A, FERMT2, AMY2A, ZEB1,
COL3A1, UNC45B, JAM3, KIRREL1, CAVIN4, COL18A1, TNS3, RP4-635A23.4, DLC1, HSPA8P15, LAMC3, CHST3, C1QTNF1, COL5A2, COL16A1, ZBTB47, ISLR, RHOB, ADAM19, SORBS3, FABP3, NES, PTPN21, TNXB, GPR4,
REG3G, LDB3, MAP3K6, GGT5, CLEC3B, RP11-560B16.5, CALHM5, CDC42EP1, NR4A1, SYDE1, ECM2, MYOM3, FKBP9, ADAMTS4, SH3PXD2A, C1orf198, LHFPL6, COLEC11, SLC12A4, PRKACA, ADAMTS1, MEF2D, NOTCH4, MXRA7, LAMB1,
TNNI3, CAV1, DDR2, AMOTL1, PRDX3P2, PRRG1, NGF, TOM1L2, FOXD1, ADAMTS7, LMO7, TEAD1, EGFLAM, CRISPLD2, ANGPTL2, SMOC2, FXYD1, CCDC80, MYOM2, MYH8, WWTR1, ENO3, MTUS1, EHD2, CSPG4P13,
COX4I2, ABCA8, ABI3BP, HSPB6, MAP4, ABLIM3, C7, OLFML1, PGM5, NEURL1B, SSPN, EPB41L2, ABCC9, CELA3B, ACTN2, NCOR2, NNMT, RPS6KA2, SEH1L, RHOJ, PRKG1, C9orf153, PLEKHG2, SRPK3, MYOM1
